platelet degranulation
Macaca mulatta, Gene Ontology annotations

The regulated exocytosis of secretory granules containing preformed mediators such as histamine and serotonin by a platelet.

Identifier: GO:0002576
Synonyms: platelet exocytosis
Parent terms: is a regulated exocytosis; is a establishment of localization in cell
Child terms with annotated genes: serotonin secretion by platelet (2)
Aspect: biological process
Evidence codes: IEA electronic annotation

Genes annotated directly (3):
- PLEK (pleckstrin): involved in, IEA
- STXBP1 (syntaxin binding protein 1): involved in, IEA
- TPH1 (tryptophan hydroxylase 1): involved in, IEA

Further genes annotated to more specific terms (2):
FCER1G SYK
